GOMF_TRANSCRIPTION_ELONGATION_FACTOR_ACTIVITY
Mus musculus, MSigDB 2026.2.Mm, GO molecular function

transcription elongation factor activity

Exact source: GO:0003711

Members (13):
- Eaf1 (ELL associated factor 1)
- Tceanc2 (transcription elongation factor A (SII) N-terminal and central domain containing 2)
- Eaf2 (ELL associated factor 2)
- Tefm (transcription elongation factor, mitochondrial)
- Polr2m (polymerase (RNA) II (DNA directed) polypeptide M)
- Tceanc (transcription elongation factor A (SII) N-terminal and central domain containing)
- Aff1 (AF4/FMR2 family, member 1)
- Cdk9 (cyclin dependent kinase 9)
- Tcea2 (transcription elongation factor A (SII), 2)
- Tcea1 (transcription elongation factor A (SII) 1)
- Tcea3 (transcription elongation factor A (SII), 3)
- Vhl (von Hippel-Lindau tumor suppressor)
- Wdr43 (WD repeat domain 43)
